regulation of protein activation cascade
Macaca mulatta, Gene Ontology annotations

Any process that modulates the frequency, rate or extent of protein activation cascade.

Identifier: GO:2000257
Synonyms: regulation of protein activation pathway; regulation of protein activitory cascade
Parent terms: is a regulation of protein maturation
Regulates: regulates protein activation cascade
Aspect: biological process
Evidence codes: IEA electronic annotation

Genes annotated directly (1):
- RASAL2 (RAS protein activator like 2): involved in, IEA
